positive regulation of platelet aggregation
Rattus norvegicus, Gene Ontology annotations

Any process that activates or increases the frequency, rate or extent of platelet aggregation. Platelet aggregation is the adhesion of one platelet to one or more other platelets via adhesion molecules.

Identifier: GO:1901731
Synonyms: positive regulation of blood platelet aggregation; up regulation of blood platelet aggregation; up regulation of platelet aggregation; up-regulation of blood platelet aggregation; up-regulation of platelet aggregation; upregulation of blood platelet aggregation
Parent terms: is a positive regulation of homotypic cell-cell adhesion; is a regulation of platelet aggregation
Regulates: positively regulates platelet aggregation
Aspect: biological process
Evidence codes: IBA biological aspect of ancestor; IDA direct assay; IEA electronic annotation; IMP mutant phenotype; ISO sequence orthology; ISS sequence or structural similarity

Genes annotated directly (11):
- Ctsg (cathepsin G): involved in, ISS; ISO
- Emilin2 (elastin microfibril interfacer 2): involved in, IBA; IEA; ISO
- F11r (F11 receptor): involved in, ISO
- Htr2a (5-hydroxytryptamine receptor 2A): involved in, IMP PMID:18358471
- Il6 (interleukin 6): acts upstream of, ISO
- Il6r (interleukin 6 receptor): acts upstream of, ISO
- Jak2 (Janus kinase 2): acts upstream of, ISO
- Mfsd2b (MFSD2 lysolipid transporter B, sphingolipid): involved in, ISO
- Mmrn1 (multimerin 1): involved in, IBA; IEA; ISO
- Pdpn (podoplanin): involved in, ISS; IBA; ISO
- Vwf (von Willebrand factor): involved in, IDA PMID:9202086
